# retinitis pigmentosa 3

Organism: Rattus norvegicus
Source: Rat Genome Database disease ontology annotations
Evidence codes: ISO sequence orthology; ISS sequence or structural similarity

A retinitis pigmentosa that has material basis in mutation in the RPGR gene on chromosome Xp11.

Genes annotated directly (4):
- Rpgrip1l (Rpgrip1-like): severity, ISO PMID:22183348
- Iqcb1 (IQ motif containing B1): severity, ISO PMID:21857984; ISO PMID:22183348
- Rp2 (RP2 activator of ARL3 GTPase): ISO from ClinVar
- Rpgr (retinitis pigmentosa GTPase regulator): ISO from CTD; ISO from OMIM; ISO PMID:10094550; 11 more

Identifier: DOID:0110414
Synonyms: choroidoretinal degeneration with retinal reflex in heterozygous women; Progressive retinal atrophy, X-linked, type 1; Progressive retinal atrophy, X-linked, type 2; retinitis pigmentosa 15; RP15; RP3
Parent terms: is a X-linked monogenic disease; is a retinitis pigmentosa
